# BHLHE23 (basic helix-loop-helix family member e23)

Organism: Homo sapiens
Source: ChEA3 tissue library, prostate
Content: genes co-expressed with the factor in samples of this tissue

Co-expressed genes (300):
RPL7P2, HIGD1AP5, RP11-693J15.3, AP002530.2, RP11-93I21.2, AC079354.6, CRYGFP, RP11-112N19.1, CTC-281F24.2, RP11-66N11.6, BOLA3P2, MYF5, RP1-37N7.5, RP4-718P11.1, RPS20P20, RPS5P2, OR7E140P, RPL17P45, RPL31P33, C7orf57, NDUFA5P11, AVP, KRTAP10-10, VDAC1P9, RP11-589C21.1,
YWHAQP6, CTBP2P5, CHCHD2P7, CLMB, GAPDHP49, PRMT8, RP11-368P15.1, RP11-618K16.4, RP11-137F15.1, BRD7P6, AC117947.1, CERS3, LAMTOR3P1, RP11-69L16.3, RP11-677O4.4, RPL23AP89, RP11-83M16.4, NANOGP2, NKAIN4, TMSB4XP1, AC003005.4, RP11-1060J15.5, KRT31, LGALS7B, SPX,
RPL21P40, FTH1, RP11-107K17.2, TAC3, LGALS7, ARTN, PPY, RAB38, AF013593.1, RPL36AP39, RPL17P3, RAB32, PRSS3P2, MORF4L1P7, AC007041.2, RP11-317B7.2, GAST, BLOC1S2, CTD-2282P23.1, RP11-553E24.1, RPL21P47, UBA52P7, RP11-221H10.2, HSPE1P1, RP11-810D13.1,
TXNP1, RPL31P3, HIPK4, UNGP3, MAP1LC3B, KRT17, RPS6P2, CAVIN3, COPZ2, RBM43P1, SPAM1, AVPI1, GJB6, CAPNS2, OR2S1P, LCE3D, SULT1E1, PYCARD, RP11-815I9.5, RP11-632K20.8, MTND1P4, RP11-124D9.1, PRELID1P4, RAET1G, RHBDL1,
TPT1P7, RPL23AP44, RP11-638I2.10, AC000081.2, SUGCT, AC005017.2, RP11-95M15.2, MMP28, MFAP2, RP11-435P24.2, EEF1B2P4, CPA2, RPL17P37, DLK2, RP13-228J13.5, RPL32P33, RHOD, AC005838.2, RNF128, RP11-241F15.5, OPRPN, PPP1R14C, DCP1B, STK33P1, AP3S1,
SDF2L1, HSF2BP, PDCL3P5, SERP2, RP11-217O12.1, EREG, AC022819.1, DERA, KRT18P33, RP11-445N18.3, GJB5, SERPINB5, PHLDA2, AC009133.22, IGKV1OR2-108, CDA, RP11-161H23.8, ST6GALNAC2, RP11-744D14.1, ZCCHC13, RP11-112N19.2, CDH16, PFN1P9, RP11-927P21.4, LCE1C,
COMMD8, OR4P1P, LRRC37A14P, KRT10, GSTP1, RPL21P112, YWHAZP7, SERPINE2, ELOCP23, ATP6V0CP3, AC009518.3, RP11-81H14.4, FEZ1, SDR9C7, AC006133.3, ETHE1, CITED4, RGS20, C1orf122, ACTR3BP4, DUSP14, C8orf44-SGK3, SLC2A9, IGHVIII-11-1, TANK,
STX8P1, CH17-184J24.3, CH17-184J24.4, CH17-220P3.1, CH17-220P3.2, CH17-220P3.3, HNRNPA1P19, SERF1AP1, MRPS5P4, TNFSF12-TNFSF13, OR10Y1P, RP11-118N24.2, RP11-1O7.1, TRBV8-1, NCK1, RPL32P28, SH3BGRL3, STARP1, C4BPAP2, RP3-472M2.2, LGALS9B, PYROXD1, SNX24, FAM89A, SNX7,
ZDHHC20P1, GAPDHP24, MAP3K7CL, RPS10P16, DEFB104A, CAV2, RP11-212F11.1, HLA-DQB3, RPL30P7, ATP5MC1P6, RPL21P134, RTTN, TUBB4BP4, RP11-498M14.2, ATP1B3P1, SUPT20HL1, HSPA8P19, RP11-292K15.1, SLC31A2, EEF1A1P40, RPSAP51, AC092013.1, RP11-107P7.2, ETNK2, RP3-522P13.1,
CMC4, KRTAP13-5P, BET1, DEFB104B, SSX14P, RP11-758B24.1, FKBP1B, MT1P1, GU182355.5, CT47A6, C8orf88, GU182353.5, RP11-710M11.1, KYAT3, ELOCP14, ELOCP7, AC004231.7, RP11-443C10.3, RP11-170L3.6, RP11-101K23.1, RP5-988G15.1, RP13-526J3.1, GPM6BP1, GPM6BP2, RP11-252P18.1,
RFPL4AP7, AC053503.2, RP4-668E10.2, AC006153.3, GUCY2F, TRBV12-1, CNN2P1, CAPG, RP4-810F7.1, ARPC1B, GPR87, IFNA11P, RP11-179G8.1, ARAFP3, SELENOK, RP11-432M8.20, RP11-88H1.1, RP11-14J7.1, XRCC6P3, IGLV3-7, AL591704.9, RND3, NPS, AL050303.12, AREG,
RP11-401F2.2, RP11-368N21.1, PPIAP17, KB-288A10.19, RP11-599B13.6, RAB11AP2, CTD-2008P7.7, AC007557.5, GAPDHP56, RPS7P8, CFAP46, RP11-109F19.1, RP11-439A17.5, CTD-2526A2.5, RP11-113C12.8, KB-1410C5.4, MED15P4, CXCL2, NDUFAB1P1, RP11-390F10.3, RP11-813B8.2, RP11-167P23.2, KLC3, RRAD, RP11-768G3.1
